# Appendiceal conditions

Organism: Homo sapiens
Source: Enrichr library PheWeb 2019
Set type: genes mapped to variants associated with a trait
Resource: http://pheweb.sph.umich.edu/

Genes (18):
PGAP6, COX18, RMP64, LSP1, CPPED1, GSTA2, RP11-58C22.1, ACO1, STAG2, FAM107B, MRPL23, ECHDC3, SQOR, SLC24A3, ADARB2, LCOR, DLG2, FARP1
